20421987-TableS5
Homo sapiens, Harmonizome dataset GeneSigDB Published Gene Signatures

Study: PMID:20421987
Link: http://genesigdb.org/genesigdb/signaturedetail.jsp?signatureId=20421987-TableS5
Set type: PubMedID
Association: gene-PubMedID associations by PubMedID of publication reporting gene signature
Measurement: association by data aggregation

Genes (56):
GBP6, SPRR1B, DSC3, CALML3, TP63, KRT13, CGN, BICD2, ULBP2, GJB5, DENND2C, CLCA2, SPRR2B, S100A11, S100A2, S1PR5, SLC2A1, KIF1A, KRT6B, KRT16, MAST4, KRT6A, ALDH3B1, NTRK2, S100A16,
CAPNS2, CBFA2T2, FOXE1, MIR205, SERPINB13, FRMD6, SACK1C, PKP1, ALDH3A1, JUP, DAPL1, TACSTD2, ADH7, VSNL1, SPRR3, PTPRZ1, CLDN3, TMPRSS11D, FGFBP1, SLC26A9, TRIM29, KRT15, ABCC5, HPN, DST,
SPRR1A, SPRR2A, KRT14, ATP1B3, GRHL3, GJB6
